# nuclear part

Organism: Homo sapiens
Source: Harmonizome dataset LOCATE Curated Protein Localization Annotations
Set type: cellular component
Association: protein-cellular component associations from low-throughput or high-throughput protein localization assays
Measurement: association by data aggregation

Any constituent part of the nucleus, a membrane-bounded organelle of eukaryotic cells in which chromosomes are housed and replicated. (Gene Ontology, GO_0044428)

Genes (751):
AAAS, AARS1, AATF, ABT1, ACTB, ADAR, ADARB1, ADARB2, AGFG1, AHCTF1, AIF1L, AKAP17A, AKAP6, AKT1S1, ALYREF, ANG, ANKRD1, ANLN, ANP32E, ANXA2, APEX1, API5, APOLD1, APTX, ARID4B,
ARL4A, ARL5A, ARL6IP4, ARPC1A, ARPC1B, ARPC2, ARPC3, ARPC4, ASPM, ATM, ATP2A3, ATP5F1B, ATP5IF1, ATPAF2, ATR, ATRX, ATXN7, AURKB, BANF1, BAZ1B, BAZ2A, BCAS2, BGLAP, BIK, BLM,
BMS1, BNIP2, BOP1, BRIX1, BUB3, BUD23, BYSL, BZW2, C19orf53, C1orf35, C1QBP, CA9, CANX, CBFA2T2, CBFA2T3, CBX3, CBX5, CCDC59, CCDC86, CCNB1, CCNE1, CCNL1, CCNL2, CCT2, CCT3,
CCT4, CD68, CDC14B, CDC73, CDCA8, CDK1, CDK13, CDK2, CDK3, CDK7, CDK9, CDKN2A, CDKN2AIP, CEBPZ, CENPB, CENPF, CERKL, CHD3, CHD4, CHPF, CMSS1, CNGB1, COL6A6, CRNKL1, CRYAB,
CSNK1A1, CSNK1A1L, CSNK2A2, CSNK2B, CSRP1, CSTF1, CTNNBL1, CTSB, CTU2, CXXC1, DCAF13, DDB1, DDX1, DDX11, DDX17, DDX18, DDX19A, DDX19B, DDX21, DDX23, DDX24, DDX27, DDX31, DDX39A, DDX39B,
DDX3X, DDX46, DDX47, DDX5, DDX51, DDX52, DDX54, DDX55, DDX56, DEDD, DGCR8, DHX15, DHX33, DHX37, DHX8, DHX9, DIMT1, DIS3, DNAAF5, DNAJA1, DNAJA2, DNAJC30, DNASE1, DNMT1, DNTTIP2,
DROSHA, DSP, DUSP11, DYNC1H1, DYNC1I2, DYRK1A, E2F4, ECH1, EEF1A1, EEF1A2, EEF1G, EEF2, EFTUD2, EIF2AK2, EIF2S1, EIF2S2, EIF2S3, EIF3L, EIF4A1, EIF4A3, EIF5A, EIF5A2, EIF5B, EIF6, ELAVL1,
ELL, ELOA, EMC2, EMD, EMG1, EP400, ERCC2, ERH, ESF1, EWSR1, EXOSC1, EXOSC10, EXOSC2, EXOSC3, EXOSC4, EXOSC7, EXOSC8, EXOSC9, FAM156A, FAM32A, FAR1, FCF1, FEN1, FGF18, FRG1,
FTSJ1, FTSJ3, FUS, FXR1, FXR2, FYTTD1, GAPDH, GAR1, GCN1, GCOM1, GEMIN4, GET3, GET4, GLE1, GLIS2, GNAS, GNL3, GOLM2, GOT2, GPATCH4, GRSF1, GRWD1, GTF2F1, GTF2F2, GTF2H2,
GTF2I, GTPBP4, H1-10, H1-3, H1-4, H2AB2, H2AC14, H2BC15, H2BC17, HABP4, HAX1, HDAC1, HDAC2, HDLBP, HEATR1, HIF1A, HLTF, HMGB2, HMGN1, HNRNPA0, HNRNPA1, HNRNPA2B1, HNRNPAB, HNRNPC, HNRNPF,
HNRNPH1, HNRNPH3, HNRNPK, HNRNPL, HNRNPLL, HNRNPM, HNRNPR, HP1BP3, HSD17B12, HSP90AB1, HSPA1A, HSPA2, HSPA8, HSPA9, HSPD1, IFI27, IFIT1, IL4I1, ILF2, ILF3, IMP3, IMP4, INCENP, IPO5, IQCK,
KAT2B, KATNBL1, KCNJ14, KDM2A, KDM3B, KHDRBS1, KIF20B, KIF2C, KIN, KLHL7, KPNA3, KPNA4, KPNB1, KRI1, KRT18, KRT8, LARP1, LBR, LMNA, LMNB1, LOC81691, LTB4R, LTB4R2, LUC7L2, LY6G5B,
LYAR, MAEA, MAK16, MANF, MAP4K4, MBD1, MCM10, MCM2, MCM3, MCM4, MCM5, MCM6, MCM7, MCRS1, MDFIC, MDH2, MDK, MDM2, MDM4, MDN1, MED21, MGST1, MKI67, MLKL, MORF4L1,
MPHOSPH10, MRM2, MROH8, MRPL12, MRPL3, MRTO4, MTMR6, MTREX, MYADML, MYB, MYBBP1A, MYH9, MYOF, NARF, NAT10, NCAPD3, NCAPH, NDC1, NGDN, NHP2, NIP7, NIPBL, NKRF, NLE1, NOB1,
NOL12, NOL4, NOL6, NOL7, NOL8, NOL9, NOLC1, NONO, NOP10, NOP14, NOP2, NOP53, NOP56, NOP58, NOP9, NOSIP, NPM1, NSA2, NSD2, NSMCE1, NSMCE3, NSRP1, NSUN2, NTMT1, NUAK2,
NUCLEOLIN, NUDT16L1, NUDT21, NUDT6, NUMA1, NUP153, NUP188, NUP210, NUP35, NUP37, NUP42, NUP62, NUP88, NUP93, NUSAP1, NVL, NXF1, NXF2, OAS2, OASL, OGFOD2, OLA1, P2RY11, P3H4, PA2G4,
PAK1IP1, PARN, PARP1, PCBP1, PCBP2, PCNA, PDCD11, PDCD6, PDLIM7, PDS5A, PDZD4, PDZRN4, PELO, PELP1, PES1, PHB1, PHF6, PHLDA1, PINX1, PLCD4, PLEC, PLK4, PLPP7, PLRG1, PMF1,
PMF1-BGLAP, PML, PNKD, PNKP, PNMA1, PNMA2, PNMA3, PNMA8A, PNN, PNO1, POLDIP3, POLR1A, POLR1C, POLR1D, POLR1F, POLR2E, POLR2F, POLR2H, POLR2M, POM121L9P, POP1, POP4, POP5, POP7, PPAN,
PPHLN1, PPIB, PPIF, PPIH, PPP1CA, PPP1CB, PPP1CC, PPP4R3B, PQBP1, PRDX1, PREX2, PRICKLE1, PRKDC, PRKRIP1, PRPF19, PRPF3, PRPF4, PRPF8, PRPH, PSEN2, PSMA7, PSMC3IP, PSME2, PSMF1, PSPC1,
PTBP1, PTGER3, PTHLH, PUM3, PWP1, PWP2, QARS, RACGAP1, RACK1, RAD17, RAD50, RAD54L2, RAE1, RANBP2, RASL10A, RBBP4, RBBP7, RBM15, RBM19, RBM27, RBM28, RBM3, RBM34, RBM39, RBM4,
RBMX, RBPJ, RBX1, RCHY1, RCL1, RECQL, REXO4, RFC1, RFC2, RFC3, RFC5, RGS6, RIF1, RIOX2, RNF20, RO60, RP1, RPA3, RPF1, RPF2, RPGR, RPL10, RPL11, RPL12, RPL13,
RPL14, RPL15, RPL17, RPL18, RPL22, RPL26, RPL27A, RPL28, RPL3, RPL31, RPL34, RPL36, RPL4, RPL6, RPL7, RPL8, RPL9, RPLP0, RPLP2, RPP14, RPP21, RPP25, RPP38, RPP40, RPS14,
RPS18, RPS19BP1, RPS23, RPS24, RPS27, RPS3A, RPS4X, RPS6, RPSA, RRN3, RRP1, RRP12, RRP15, RRP1B, RRP7A, RRP8, RRP9, RRS1, RSL1D1, RSL24D1, RTRAF, RUSC1, RUVBL1, RUVBL2, S100A13,
S100A16, SACM1L, SAP18, SART3, SBDS, SCARA3, SDAD1, SEC13, SENP3, SEPTIN11, SEPTIN2, SEPTIN7, SEPTIN8, SERF2, SERPINH1, SF3A3, SF3B1, SF3B2, SFPQ, SHFL, SHISA5, SIGMAR1, SINHCAF, SKIC2, SKP1,
SLC29A2, SLTM, SLX9P1, SMARCA4, SMARCA5, SMC1A, SMC3, SMC4, SMC5, SMG6, SMN1, SNRNP200, SNRNP35, SNRNP70, SNRPC, SNRPD3, SNU13, SNW1, SOX6, SP110, SPATS2L, SPCS2, SPCS2P4, SPOUT1, SPRTN,
SREBF1, SRP14, SRP19, SRP68, SRP72, SRPK1, SRPRA, SRSF1, SRSF5, SRSF6, SRSF9, SRY, SSRP1, STXBP1, SUB1, SUMO2, SUN1, SUN2, SUPT16H, SURF6, SYNCRIP, SYNE1, SYNE2, TACC1, TAF1,
TAF15, TAF1A, TASP1, TBL3, TCEA1, TCERG1, TCOF1, TEN1, TENT4B, TERT, TFIP11, THAP2, TMA16, TMEM43, TMPO, TNNI1, TNPO1, TOE1, TOP1, TOP2A, TOP2B, TOP3A, TOPBP1, TOR1A, TP53,
TPO, TPR, TPT1, TRAF3, TRIM56, TRIOBP, TRMT1L, TSEN2, TSPYL1, TSPYL2, TSR1, TTLL5, TUB, TUBB1, TUBB4B, TUBG1, TUFM, TULP1, TYMS, U2AF2, UBE2I, UBN1, UBTF, UNG, UPF3B,
URB1, URB2, USP49, UTP11, UTP15, UTP25, UTP3, UTP4, UTP6, VCX3A, VDAC1, VDAC2, VRK1, WAPL, WDCP, WDR12, WDR18, WDR3, WDR36, WDR46, WDR5, WDR55, WDR74, WDR89, WRN,
XPO1, XRCC1, XRCC5, XRCC6, XRN2, YPEL1, YPEL2, YWHAE, ZBTB7A, ZC3H13, ZCCHC17, ZCRB1, ZFR, ZMAT2, ZMAT3, ZMYM2, ZNF106, ZNF207, ZNF274, ZNF326, ZNF346, ZNF43, ZNF506, ZNF622, ZNF706,
ZPR1

Link: http://locate.imb.uq.edu.au/searchpages/HumanGO:0044428.shtml
